# nitric oxide mediated signal transduction (GO:0007263)

Organism: Mus musculus
Source: miEAA, GO Annotations indirect mature

microRNAs (24):
- mmu-miR-298-5p
- mmu-miR-15a-5p
- mmu-miR-24-3p
- mmu-miR-344e-3p
- mmu-miR-17-5p
- mmu-miR-30b-5p
- mmu-miR-425-5p
- mmu-miR-201-5p
- mmu-miR-9-5p
- mmu-miR-410-3p
- mmu-miR-34b-5p
- mmu-miR-223-3p
- mmu-miR-30e-5p
- mmu-miR-324-3p
- mmu-miR-301b-3p
- mmu-miR-190a-5p
- mmu-miR-450b-5p
- mmu-miR-129-5p
- mmu-miR-344d-3p
- mmu-miR-101a-3p
- mmu-miR-340-5p
- mmu-miR-19b-3p
- mmu-miR-29a-3p
- mmu-miR-146a-5p
